ammonium transmembrane transport
Homo sapiens, miEAA, miRPathDB GO Biological process mature

microRNAs (2):
hsa-miR-3941, hsa-miR-9-5p
